Organism: Homo sapiens
Source: miEAA, NPInter mature

microRNAs (120):
- hsa-miR-1185-5p
- hsa-miR-1197
- hsa-miR-1228-3p
- hsa-miR-1236-3p
- hsa-miR-1243
- hsa-miR-1257
- hsa-miR-126-3p
- hsa-miR-128-3p
- hsa-miR-129-1-3p
- hsa-miR-129-2-3p
- hsa-miR-1290
- hsa-miR-1301-3p
- hsa-miR-130a-3p
- hsa-miR-1323
- hsa-miR-136-3p
- hsa-miR-140-3p
- hsa-miR-141-3p
- hsa-miR-142-3p
- hsa-miR-15a-3p
- hsa-miR-15b-3p
- hsa-miR-16-1-3p
- hsa-miR-183-3p
- hsa-miR-187-3p
- hsa-miR-195-3p
- hsa-miR-200a-3p
- hsa-miR-21-3p
- hsa-miR-2110
- hsa-miR-2115-3p
- hsa-miR-2116-3p
- hsa-miR-219a-2-3p
- hsa-miR-22-3p
- hsa-miR-221-3p
- hsa-miR-223-3p
- hsa-miR-224-3p
- hsa-miR-25-3p
- hsa-miR-26b-3p
- hsa-miR-27a-3p
- hsa-miR-27b-3p
- hsa-miR-298
- hsa-miR-302b-3p
- hsa-miR-302c-3p
- hsa-miR-302d-3p
- hsa-miR-30a-3p
- hsa-miR-30b-3p
- hsa-miR-30c-1-3p
- hsa-miR-30d-3p
- hsa-miR-30e-3p
- hsa-miR-3119
- hsa-miR-3120-3p
- hsa-miR-3140-3p
- hsa-miR-3143
- hsa-miR-3144-3p
- hsa-miR-3145-3p
- hsa-miR-3148
- hsa-miR-3163
- hsa-miR-32-3p
- hsa-miR-3201
- hsa-miR-340-3p
- hsa-miR-342-3p
- hsa-miR-345-5p
- hsa-miR-363-3p
- hsa-miR-367-3p
- hsa-miR-375-3p
- hsa-miR-382-3p
- hsa-miR-424-3p
- hsa-miR-4261
- hsa-miR-4271
- hsa-miR-4273
- hsa-miR-4318
- hsa-miR-450b-3p
- hsa-miR-488-3p
- hsa-miR-490-3p
- hsa-miR-494-3p
- hsa-miR-497-3p
- hsa-miR-503-5p
- hsa-miR-518a-3p
- hsa-miR-518d-3p
- hsa-miR-518e-3p
- hsa-miR-518f-3p
- hsa-miR-519a-3p
- hsa-miR-519b-3p
- hsa-miR-519c-3p
- hsa-miR-520c-3p
- hsa-miR-522-3p
- hsa-miR-523-3p
- hsa-miR-526a-5p
- hsa-miR-526b-3p
- hsa-miR-527
- hsa-miR-539-5p
- hsa-miR-545-3p
- hsa-miR-548a-3p
- hsa-miR-548c-3p
- hsa-miR-548d-3p
- hsa-miR-548e-3p
- hsa-miR-548f-3p
- hsa-miR-548n
- hsa-miR-548o-3p
- hsa-miR-548x-3p
- hsa-miR-549a-3p
- hsa-miR-561-3p
- hsa-miR-577
- hsa-miR-579-3p
- hsa-miR-582-3p
- hsa-miR-590-3p
- hsa-miR-592
- hsa-miR-606
- hsa-miR-617
- hsa-miR-618
- hsa-miR-640
- hsa-miR-646
- hsa-miR-651-5p
- hsa-miR-656-3p
- hsa-miR-657
- hsa-miR-671-3p
- hsa-miR-769-3p
- hsa-miR-877-3p
- hsa-miR-885-3p
- hsa-miR-892a
- hsa-miR-92a-1-5p
- hsa-miR-92b-3p

microRNA set: WDR43
